Organism: Sus scrofa
Source: Gene Ontology annotations
Aspect: biological process
Evidence codes: IEA electronic annotation; ISS sequence or structural similarity

Genes annotated directly (1):
- LTF (lactotransferrin): involved in, ISS

Genes annotated directly: involved in, IEA (4):
CD47, CX3CR1, MAPKAPK2, TLR4

Further genes annotated to more specific terms (79):
- RARA (retinoic acid receptor alpha)
- TLR1 (toll like receptor 1)
- NLRC3 (NLR family CARD domain containing 3)
- EPHB2 (EPH receptor B2)
- PSEN1 (presenilin 1)
- NR1H4 (nuclear receptor subfamily 1 group H member 4)
- TLR6 (toll like receptor 6)
- CD24
- TLR3 (toll like receptor 3)
- CLU (clusterin)
- IL23A (interleukin 23 subunit alpha)
- RIGI (RNA sensor RIG-I)
- MAVS (mitochondrial antiviral signaling protein)
- BPI (bactericidal permeability increasing protein)
- RIPK2 (receptor interacting serine/threonine kinase 2)
- ARRB2 (arrestin beta 2)
- TIRAP (TIR domain containing adaptor protein)
- SELENOK (selenoprotein K)
- ARHGEF2 (Rho/Rac guanine nucleotide exchange factor 2)
- PTPRC (protein tyrosine phosphatase receptor type C)
- AZU1 (azurocidin 1)
- AKAP8 (A-kinase anchoring protein 8)
- CIDEA (cell death inducing DFFA like effector a)
- PTPN6 (protein tyrosine phosphatase non-receptor type 6)
- ELF4 (E74 like ETS transcription factor 4)
- TYROBP (transmembrane immune signaling adaptor TYROBP)
- LOC110260307
- C5AR2 (complement C5a receptor 2)
- AGER (advanced glycosylation end-product specific receptor)
- IL12B (interleukin 12B)
- TGFB1 (transforming growth factor beta 1)
- LBP (lipopolysaccharide binding protein)
- RIPK1 (receptor interacting serine/threonine kinase 1)
- ADAM17 (ADAM metallopeptidase domain 17)
- IFIH1 (interferon induced with helicase C domain 1)
- TLR9 (toll like receptor 9)
- CLEC7A (C-type lectin domain containing 7A)
- TWIST1 (twist family bHLH transcription factor 1)
- CYBA (cytochrome b-245 alpha chain)
- SETD4 (SET domain containing 4)
- ADIPOQ (adiponectin, C1Q and collagen domain containing)
- WNT5A (Wnt family member 5A)
- ARFGEF2 (ADP ribosylation factor guanine nucleotide exchange factor 2)
- PTPN22 (protein tyrosine phosphatase non-receptor type 22)
- MMP8 (matrix metallopeptidase 8)
- C1QTNF4 (C1q and TNF related 4)
- GAS6 (growth arrest specific 6)
- MIF (macrophage migration inhibitory factor)
- DHX9 (DExH-box helicase 9)
- OAS2 (2'-5'-oligoadenylate synthetase 2)
- ISL1 (ISL LIM homeobox 1)
- PTPN11 (protein tyrosine phosphatase non-receptor type 11)
- FRMD8 (FERM domain containing 8)
- APP (amyloid beta precursor protein)
- ILRUN (inflammation and lipid regulator with UBA-like and NBR1-like domains)
- SYK (spleen associated tyrosine kinase)
- CACTIN (cactin, spliceosome C complex subunit)
- FXR1 (FMR1 autosomal homolog 1)
- IL27RA (interleukin 27 receptor subunit alpha)
- PLCG2 (phospholipase C gamma 2)
- NFKBIL1 (NFKB inhibitor like 1)
- GHRL (ghrelin and obestatin prepropeptide)
- GHSR (growth hormone secretagogue receptor)
- OAS1 (2'-5'-oligoadenylate synthetase 1)
- CCL3L1 (chemokine (C-C motif) ligand 3-like 1)
- TNFAIP3 (TNF alpha induced protein 3)
- THBS1 (thrombospondin 1)
- SLAMF1 (signaling lymphocytic activation molecule family member 1)
- MC1R (melanocortin 1 receptor)
- TREM2 (triggering receptor expressed on myeloid cells 2)
- IL6 (interleukin 6)
- HSPB1 (heat shock protein family B (small) member 1)
- LEP (leptin)
- HAVCR2 (hepatitis A virus cellular receptor 2)
- CCR2 (C-C motif chemokine receptor 2)
- ADAM10 (ADAM metallopeptidase domain 10)
- SPHK2 (sphingosine kinase 2)
- CD2 (CD2 molecule)
- ARG2 (arginase 2)

GO term: regulation of tumor necrosis factor production
Any process that modulates the frequency, rate or extent of tumor necrosis factor production.
Identifier: GO:0032680
Synonyms: regulation of cachectin production; regulation of TNF production; regulation of TNF-alpha production; regulation of tumor necrosis factor-alpha production
Parent terms: is a regulation of tumor necrosis factor superfamily cytokine production
Regulates: regulates tumor necrosis factor production
Child terms with annotated genes: negative regulation of tumor necrosis factor production (31); positive regulation of tumor necrosis factor production (53)
